Compounds and their targets, DrugCentral
Organism: Trichophyton rubrum

butenafine: Squalene epoxidase (Q4JEY0; inhibitor; mechanism of action; enzyme)
naftifine: Squalene epoxidase (Q4JEY0; inhibitor; mechanism of action; enzyme)
terbinafine: Squalene epoxidase (Q4JEY0; inhibitor; mechanism of action; enzyme)
